# MP:0003586 dilated ureter

Organism: Mus musculus
Source: Enrichr library MGI Mammalian Phenotype 2017
Set type: genes associated with a phenotype

Genes (9):
- Agtr2 (angiotensin II receptor, type 2)
- Bmp4 (bone morphogenetic protein 4)
- Dlg1 (discs large MAGUK scaffold protein 1)
- Fstl1 (follistatin-like 1)
- Lzts2 (leucine zipper, putative tumor suppressor 2)
- Pax2 (paired box 2)
- Pdgfra (platelet derived growth factor receptor, alpha polypeptide)
- Ret (ret proto-oncogene)
- Tshz3 (teashirt zinc finger family member 3)
